Organism: Saccharomyces cerevisiae S288C
Source: Alliance of Genome Resources disease annotations
Evidence codes: IEA electronic annotation

Associated genes (1):
- MEC1 (protein kinase MEC1): implicated via orthology, IEA based on ATR (Hsa)

Disease: Seckel syndrome 1
A Seckel syndrome that has material basis in homozygous or compound heterozygous mutation in the ATR gene on chromosome 3q23.
Identifier: DOID:0070007
Synonyms: microcephalic primordial dwarfism 1; microcephalic primordial dwarfism I; nanocephalic dwarfism; SCKL1; Seckel-type dwarfism
Parent terms: is a Seckel syndrome; is a microcephaly; is a Facies; is a Dwarfism
